RNA-binding protein and cell line: WDR43 HepG2
Species: Homo sapiens
Database: ENCODE eCLIP, as collected in the RBP Gene Set Collection v1.0
Content: genes whose RNA carries reproducible eCLIP peaks of the protein in the named cell line

Bound RNAs (119):
- ABCC2 (ATP binding cassette subfamily C member 2)
- ACER3 (alkaline ceramidase 3)
- AGRN (agrin)
- APLP2 (amyloid beta precursor like protein 2)
- ARHGEF40 (Rho guanine nucleotide exchange factor 40)
- ASGR1 (asialoglycoprotein receptor 1)
- ASPSCR1 (ASPSCR1 tether for SLC2A4, UBX domain containing)
- ASXL1 (ASXL transcriptional regulator 1)
- ATAD2 (ATPase family AAA domain containing 2)
- ATXN2L (ataxin 2 like)
- BCL2L2-PABPN1 (BCL2L2-PABPN1 readthrough)
- CDK12 (cyclin dependent kinase 12)
- CEP295 (centrosomal protein 295)
- CHD8 (chromodomain helicase DNA binding protein 8)
- COL18A1 (collagen type XVIII alpha 1 chain)
- COL27A1 (collagen type XXVII alpha 1 chain)
- CWF19L1 (CWF19 like cell cycle control factor 1)
- CYC1 (cytochrome c1)
- DANCR (differentiation antagonizing non-protein coding RNA)
- DHRS2 (dehydrogenase/reductase 2)
- DLK1 (delta like non-canonical Notch ligand 1)
- DUXAP9 (double homeobox A pseudogene 9)
- DYNC1H1 (dynein cytoplasmic 1 heavy chain 1)
- EHBP1 (EH domain binding protein 1)
- EIF1AX (eukaryotic translation initiation factor 1A X-linked)
- EIF3B (eukaryotic translation initiation factor 3 subunit B)
- EIF3D (eukaryotic translation initiation factor 3 subunit D)
- EIF4G1 (eukaryotic translation initiation factor 4 gamma 1)
- ENO1 (enolase 1)
- ETFB (electron transfer flavoprotein subunit beta)
- ETV4 (ETS variant transcription factor 4)
- FASN (fatty acid synthase)
- FGFR3 (fibroblast growth factor receptor 3)
- FLNB (filamin B)
- FUS (FUS DNA/RNA binding protein)
- GAS5 (growth arrest specific 5)
- GOLIM4 (golgi integral membrane protein 4)
- GRAPL-AS1 (GRAPL antisense RNA 1)
- GREB1 (growth regulating estrogen receptor binding 1)
- H1-4 (H1.4 linker histone, cluster member)
- HECTD1 (HECT domain E3 ubiquitin protein ligase 1)
- HMGB2 (high mobility group box 2)
- HNF4A (hepatocyte nuclear factor 4 alpha)
- HNRNPA2B1 (heterogeneous nuclear ribonucleoprotein A2/B1)
- HNRNPU (heterogeneous nuclear ribonucleoprotein U)
- HSP90AA1 (heat shock protein 90 alpha family class A member 1)
- HSP90AB1 (heat shock protein 90 alpha family class B member 1)
- HSP90B1 (heat shock protein 90 beta family member 1)
- HUWE1 (HECT, UBA and WWE domain containing E3 ubiquitin protein ligase 1)
- ITIH3 (inter-alpha-trypsin inhibitor heavy chain 3)
- KANK1 (KN motif and ankyrin repeat domains 1)
- LAMA5 (laminin subunit alpha 5)
- LRP1 (LDL receptor related protein 1)
- MAP4K4 (mitogen-activated protein kinase kinase kinase kinase 4)
- MATR3 (matrin 3)
- MCM3 (minichromosome maintenance complex component 3)
- MIR4449 (microRNA 4449)
- MIR663AHG (MIR663A host gene)
- MOV10 (Mov10 RNA helicase)
- MST1 (macrophage stimulating 1)
- MTSS2 (MTSS I-BAR domain containing 2)
- MYO18A (myosin XVIIIA)
- NCAPD2 (non-SMC condensin I complex subunit D2)
- NONO (non-POU domain containing octamer binding)
- NUCLEOLIN (nucleolin multifunctional protein)
- OBSL1 (obscurin like cytoskeletal adaptor 1)
- PABPC4 (poly(A) binding protein cytoplasmic 4)
- PABPN1 (poly(A) binding protein nuclear 1)
- PCMTD2 (protein-L-isoaspartate (D-aspartate) O-methyltransferase domain containing 2)
- PDIA4 (protein disulfide isomerase family A member 4)
- PEG3 (paternally expressed 3)
- PLXNB1 (plexin B1)
- PNN (pinin, desmosome associated protein)
- PPM1G (protein phosphatase, Mg2+/Mn2+ dependent 1G)
- PPP4C (protein phosphatase 4 catalytic subunit)
- PRPF8 (pre-mRNA processing factor 8)
- PRRC2C (proline rich coiled-coil 2C)
- RBM39 (RNA binding motif protein 39)
- RELN (reelin)
- RFNG (RFNG O-fucosylpeptide 3-beta-N-acetylglucosaminyltransferase)
- RPL23A (ribosomal protein L23a)
- RPS13 (ribosomal protein S13)
- RPSA (ribosomal protein SA)
- SCARNA10 (small Cajal body-specific RNA 10)
- SCARNA9 (small Cajal body-specific RNA 9)
- SEPTIN9 (septin 9)
- SERBP1 (SERPINE1 mRNA binding protein 1)
- SET (SET nuclear proto-oncogene)
- SFPQ (splicing factor proline and glutamine rich)
- SLC16A3 (solute carrier family 16 member 3)
- SLC22A31 (solute carrier family 22 member 31)
- SLC6A8 (solute carrier family 6 member 8)
- SMARCA1 (SNF2 related chromatin remodeling ATPase 1)
- SNHG14 (small nucleolar RNA host gene 14)
- SNHG16 (small nucleolar RNA host gene 16)
- SNHG9 (small nucleolar RNA host gene 9)
- SNORA62 (small nucleolar RNA, H/ACA box 62)
- SNORA78 (small nucleolar RNA, H/ACA box 78)
- SNORD14B (small nucleolar RNA, C/D box 14B)
- SNORD1A (small nucleolar RNA, C/D box 1A)
- SNORD3A (small nucleolar RNA, C/D box 3A)
- SNORD3B-1 (small nucleolar RNA, C/D box 3B-1)
- SNORD3C (small nucleolar RNA, C/D box 3C)
- SNORD3D (small nucleolar RNA, C/D box 3D)
- SNORD3G (small nucleolar RNA, C/D box 3G)
- SNORD42A (small nucleolar RNA, C/D box 42A)
- SNORD9 (small nucleolar RNA, C/D box 9)
- SPTAN1 (spectrin alpha, non-erythrocytic 1)
- SPTBN1 (spectrin beta, non-erythrocytic 1)
- SRRM2 (serine/arginine repetitive matrix 2)
- STK3 (serine/threonine kinase 3)
- SUPT6H (SPT6 homolog, histone chaperone and transcription elongation factor)
- TCF25 (TCF25 ribosome quality control complex subunit)
- TCIRG1 (T cell immune regulator 1, ATPase H+ transporting V0 subunit a3)
- TUBA1C (tubulin alpha 1c)
- UBR4 (ubiquitin protein ligase E3 component n-recognin 4)
- UTRN (utrophin)
- WWOX (WW domain containing oxidoreductase)
- ZIM2 (zinc finger imprinted 2)
